Organism: Homo sapiens
Source: Harmonizome dataset GO Biological Process Annotations 2025
Set type: biological process
Association: gene-biological process associations from curated gene annotations
Measurement: association by literature curation

Genes (7):
PYGB, GAA, PYGM, PYGL, MGAM, STBD1, AGL

Gene list: glucan catabolic process
The chemical reactions and pathways resulting in the breakdown of glucans, polysaccharides consisting only of glucose residues. (Gene Ontology, GO_0009251)
Link: http://amigo.geneontology.org/amigo/term/GO:0009251
